GO term: spliceosomal complex
Species: Arabidopsis thaliana
Database: Gene Ontology annotations
Description: Any of a series of ribonucleoprotein complexes that contain snRNA(s) and small nuclear ribonucleoproteins (snRNPs), and are formed sequentially during the spliceosomal splicing of one or more substrate RNAs, and which also contain the RNA substrate(s) from the initial target RNAs of splicing, the splicing intermediate RNA(s), to the final RNA products. During cis-splicing, the initial target RNA is a single, contiguous RNA transcript, whether mRNA, snoRNA, etc., and the released products are a spliced RNA and an excised intron, generally as a lariat structure. During trans-splicing, there are two initial substrate RNAs, the spliced leader RNA and a pre-mRNA.
Identifier: GO:0005681
Synonyms: spliceosome complex
Parent terms: is a nuclear protein-containing complex; is a ribonucleoprotein complex
Child terms with annotated genes: U2-type spliceosomal complex (65); U12-type spliceosomal complex (10); prespliceosome (29); precatalytic spliceosome (36); catalytic step 1 spliceosome (8); catalytic step 2 spliceosome (68); post-mRNA release spliceosomal complex (15); post-spliceosomal complex (3)
Aspect: cellular component
Evidence codes: IBA biological aspect of ancestor; IDA direct assay; IEA electronic annotation; IPI physical interaction; ISS sequence or structural similarity; TAS traceable author statement

Genes annotated directly (12):
- AT3G07790 (DGCR14-like protein): is active in, IPI with U1-70K PMID:39522174
- AT3G45950 (Pre-mRNA splicing Prp18-interacting factor): part of, IBA; IEA
- AT5G27860 (uncharacterized protein): part of, IPI with emb1507, SUS2 PMID:37658678
- ATO (splicing factor-like protein): part of, IEA; IBA
- emb1692 (Ubiquitin carboxyl-terminal hydrolase family protein): part of, IDA PMID:31447263
- EMB2770 (pre-mRNA splicing factor-like protein): part of, IDA PMID:23877244
- GRP20 (glycine-rich protein 20): part of, IPI with AT1G03140 PMID:38195906
- LIS (WD-40 repeat family protein / small nuclear ribonucleoprotein Prp4p-like protein): part of, ISS PMID:17326723
- RIK (RS2-interacting KH protein): colocalizes with, IBA
- RS31 (RNA-binding (RRM/RBD/RNP motifs) family protein): part of, TAS PMID:8989882
- RS40 (arginine/serine-rich splicing factor 35): part of, ISS PMID:8989882
- RS41 (RNA-binding (RRM/RBD/RNP motifs) family protein): part of, ISS PMID:8989882

Genes annotated directly: part of, IBA (27):
AT1G02330, AT1G03910, AT1G10320, AT1G16810, AT2G25720, AT2G42270, AT2G47250, AT3G46020, AT3G62310, AT4G21110, AT4G25020, AT4G33370, AT5G51280, AT5G59860, AT5G62290, ATU2AF35A, CDC5, DDL, emb1507, MAGO, MOS2, SMP1, SMP2, SR45a, U2A',
U2AF35B, YLS8

Genes annotated directly: part of, IEA (18):
- EMB2765 (P-loop containing nucleoside triphosphate hydrolases superfamily protein)
- AT3G05760 (C2H2 and C2HC zinc fingers superfamily protein)
- AT1G54590 (pre-mRNA-splicing factor-like protein)
- AT1G20580 (Small nuclear ribonucleoprotein family protein)
- RUXF (small nuclear ribonucleoprotein F)
- SKIP (chromatin protein family)
- AT1G10580 (Transducin/WD40 repeat-like superfamily protein)
- AT4G38780 (pre-mRNA-processing-splicing factor-like protein)
- AT2G18740 (Small nuclear ribonucleoprotein family protein)
- EMB2769 (Cwf15 / Cwc15 cell cycle control family protein)
- AT1G03140 (splicing factor Prp18 family protein)
- AT2G14285 (Small nuclear ribonucleoprotein family protein)
- SUS2
- SmD3 (snRNP core protein SMD3)
- AT3G11500 (Small nuclear ribonucleoprotein family protein)
- SNRNP-G (Putative small nuclear ribonucleoprotein G)
- AT4G30330 (Small nuclear ribonucleoprotein family protein)
- AT3G02860 (zinc ion binding protein)

Further genes annotated to more specific terms (110):
- AT1G01350 (Zinc finger (CCCH-type/C3HC4-type RING finger) family protein)
- AT1G01940 (Cyclophilin-like peptidyl-prolyl cis-trans isomerase family protein)
- AT1G07170 (PHF5-like protein)
- AT1G09230 (RNA-binding (RRM/RBD/RNP motifs) family protein)
- AT1G14640 (SWAP (Suppressor-of-White-APricot)/surp domain-containing protein)
- AT1G14650 (SWAP (Suppressor-of-White-APricot)/surp domain-containing protein / ubiquitin family protein)
- AT1G15200 (protein-protein interaction regulator family protein)
- AT1G17130 (coiled-coil protein (DUF572))
- AT1G18050 (SWAP/surp RNA-binding domain protein)
- AT1G25682 (coiled-coil protein (DUF572))
- AT1G25988 (coiled-coil protein, putative (DUF572))
- AT1G28180 (DEAD-box ATP-dependent RNA helicase-like protein)
- AT1G31870 (pre-mRNA-splicing factor of RES complex protein)
- AT1G49590 (C2H2 and C2HC zinc fingers superfamily protein)
- AT1G51380 (DEA(D/H)-box RNA helicase family protein)
- AT1G60900 (U2 snRNP auxilliary factor, large subunit, splicing factor)
- AT1G70400 (NOSIC domain protein)
- AT1G80930 (MIF4G domain-containing protein / MA3 domain-containing protein)
- AT2G05720 (Transducin/WD40 repeat-like superfamily protein)
- AT2G27790 (RNA-binding (RRM/RBD/RNP motifs) family protein)
- AT2G30000 (PHF5-like protein)
- AT2G32050 (cell cycle control-like protein (DUF572))
- AT2G32600 (hydroxyproline-rich glycoprotein family protein)
- AT2G33435 (RNA-binding (RRM/RBD/RNP motifs) family protein)
- AT2G33730 (P-loop containing nucleoside triphosphate hydrolases superfamily protein)
- AT2G36130 (Cyclophilin-like peptidyl-prolyl cis-trans isomerase family protein)
- AT2G40650 (PRP38 family protein)
- AT2G42330 (GC-rich sequence DNA-binding factor-like protein with Tuftelin interacting domain-containing protein)
- AT2G43370 (RNA-binding (RRM/RBD/RNP motifs) family protein)
- AT2G43770 (Transducin/WD40 repeat-like superfamily protein)
- AT2G43960 (SWAP (Suppressor-of-White-APricot)/surp domain-containing protein)
- AT2G44200 (pre-mRNA splicing factor domain-containing protein)
- AT2G46200 (U11/U12 small nuclear ribonucleoprotein)
- AT2G47640 (Small nuclear ribonucleoprotein family protein)
- AT3G05070 (Cwf18 pre-mRNA splicing factor)
- AT3G06455 (ubiquitin family protein)
- AT3G07590 (Small nuclear ribonucleoprotein family protein)
- AT3G10845 (RNA-binding (RRM/RBD/RNP motifs) family protein)
- AT3G13210 (crooked neck protein, putative / cell cycle protein)
- AT3G16650 (Transducin/WD40 repeat-like superfamily protein)
- AT3G18790 (pre-mRNA-splicing factor ISY1-like protein)
- AT3G23325 (Splicing factor 3B subunit 5/RDS3 complex subunit 10)
- AT3G26560 (ATP-dependent RNA helicase)
- AT3G27600 (SWAP (Suppressor-of-White-APricot)/surp RNA-binding domain-containing protein)
- AT3G43250 (coiled-coil protein (DUF572))
- AT3G47120 (RNA recognition motif (RRM)-containing protein)
- AT3G48835 (polynucleotide adenylyltransferase domain/RNA recognition motif protein)
- AT3G48840 (RNA-binding (RRM/RBD/RNP motifs) family protein)
- AT3G49130 (SWAP (Suppressor-of-White-APricot)/surp RNA-binding domain-containing protein)
- AT3G51110 (Tetratricopeptide repeat (TPR)-like superfamily protein)
- AT3G52030 (F-box family protein with WD40/YVTN repeat doamin)
- AT3G62840 (Small nuclear ribonucleoprotein family protein)
- AT4G01000 (Ubiquitin-like superfamily protein)
- AT4G01023 (RING/U-box superfamily protein)
- AT4G02840 (Small nuclear ribonucleoprotein family protein)
- AT4G03120 (C2H2 and C2HC zinc fingers superfamily protein)
- AT4G08580 (microfibrillar-associated protein-like protein)
- AT4G14342 (Splicing factor 3B subunit 5/RDS3 complex subunit 10)
- AT4G16200 (SWAP (Suppressor-of-White-APricot)/surp domain-containing protein)
- AT4G16680 (P-loop containing nucleoside triphosphate hydrolases superfamily protein)
- AT4G18465 (RNA helicase family protein)
- AT4G21660 (proline-rich spliceosome-associated (PSP) family protein)
- AT4G33060 (Cyclophilin-like peptidyl-prolyl cis-trans isomerase family protein)
- AT5G06420 (Zinc finger (CCCH-type/C3HC4-type RING finger) family protein)
- AT5G06520 (SWAP (Suppressor-of-White-APricot)/surp domain-containing protein)
- AT5G12280 (SWAP (Suppressor-of-White-APricot)/surp RNA-binding domain-containing protein)
- AT5G17900 (microfibrillar-associated protein-like protein)
- AT5G20160 (Ribosomal protein L7Ae/L30e/S12e/Gadd45 family protein)
- AT5G25230 (Ribosomal protein S5/Elongation factor G/III/V family protein)
- AT5G27300 (pentatricopeptide (PPR) repeat-containing protein)
- AT5G28740 (Tetratricopeptide repeat (TPR)-like superfamily protein)
- AT5G41770 (crooked neck protein, putative / cell cycle protein)
- AT5G44500 (Small nuclear ribonucleoprotein family protein)
- AT5G45990 (crooked neck protein, putative / cell cycle protein)
- AT5G51410 (LUC7 N terminus domain-containing protein)
- AT5G56900 (CwfJ-like family protein / zinc finger (CCCH-type) family protein)
- AT5G57370 (U4/U6.U5 small nuclear ribonucleoprotein)
- AT5G64270 (splicing factor)
- ATSRL1 (PRP38 family protein)
- ATU2AF65A (U2 snRNP auxilliary factor, large subunit, splicing factor)
- DOT2 (SART-1 family)
- EIF4A-III (eukaryotic initiation factor 4A-III)
- ELF9 (RNA binding (RRM/RBD/RNP motifs) family protein)
- emb1220 (pre-mRNA processing ribonucleoprotein binding region-containing protein)
- emb2444 (RNA-binding (RRM/RBD/RNP motifs) family protein)
- EMB2816 (Small nuclear ribonucleoprotein family protein)
- ESP3 (RNA helicase family protein)
- LSM2 (Small nuclear ribonucleoprotein family protein)
- LSM3A (Small nuclear ribonucleoprotein family protein)
- LSM3B (Small nuclear ribonucleoprotein family protein)
- LSM8 (Small nuclear ribonucleoprotein family protein)
- MAC3A (MOS4-associated complex 3A)
- MAC3B (MOS4-associated complex 3B)
- MAC5A (CCCH-type zinc fingerfamily protein with RNA-binding domain-containing protein)
- MAC5B (CCCH-type zinc fingerfamily protein with RNA-binding domain-containing protein)
- MAC5C (CCCH-type zinc fingerfamily protein with RNA-binding domain-containing protein)
- MEE29 (helicase domain-containing protein)
- MEE5 (Ribosomal protein S5/Elongation factor G/III/V family protein)
- MOS4 (modifier of snc1,4)
- PRL1 (pleiotropic regulatory locus 1)
- PRP39 (Tetratricopeptide repeat (TPR)-like superfamily protein)
- PRP39-2 (Tetratricopeptide repeat (TPR)-like superfamily protein)
- PRP40A (pre-mRNA-processing protein 40A)
- PRP40B (pre-mRNA-processing protein 40B)
- PUB49 (plant U-box 49)
- smB (small nuclear ribonucleoprotein associated protein B)
- SMU1 (transducin family protein / WD-40 repeat family protein)
- STIPL1 (GC-rich sequence DNA-binding factor-like protein with Tuftelin interacting domain-containing protein)
- U1-70K (U1 small nuclear ribonucleoprotein-70K)
- U11/U12-31K (RNA recognition motif and CCHC-type zinc finger domains containing protein)
